# Epithelial Cell Epithelium Human

Organism: Homo sapiens
Source: Enrichr library CellMarker 2024
Set type: marker genes of a cell type
Resource: http://bio-bigdata.hrbmu.edu.cn/CellMarker/

Genes (12):
CD34 NEUROD1 TJP1 ENPEP SI EPCAM FABP7 CDH1 PECAM1 KRT8 TPH1 CHGA
